# Warburg Sjo Fledelius syndrome

Organism: Homo sapiens
Source: DisGeNET, all sources
Class: Disease or Syndrome

Score 0.3 or more (4):
- RAB3GAP1 (RAB3 GTPase activating protein catalytic subunit 1)
- RAB18 (RAB18, member RAS oncogene family)
- RAB3GAP2 (RAB3 GTPase activating non-catalytic protein subunit 2)
- TBC1D20 (TBC1 domain family member 20)

Score 0.1 to 0.3 (1):
ZRANB3

Score below 0.1, mostly text-mined (11):
ABL1 ANPEP RASA1 RBL2 RAB7A ELP1 NOLC1 CTR9 CHAF1A PIK3R4 RAB7B

UMLS: C1838625
